# positive regulation of cysteine-type endopeptidase activity involved in apoptotic process (GO:0043280)

Organism: Danio rerio
Source: FishEnrichr library GO Biological Process 2018
Set type: genes annotated to a Gene Ontology biological process

Genes (25):
- bcl10 (BCL10 immune signaling adaptor)
- hip1rb (huntingtin interacting protein 1 related b)
- rad21a (RAD21 cohesin complex component a)
- casp8l1 (caspase 8, apoptosis-related cysteine peptidase, like 1)
- hdr (hematopoietic death receptor)
- bmf1 (BCL2 modifying factor 1)
- caspb (caspase b)
- caspa (caspase a)
- esco2 (establishment of sister chromatid cohesion N-acetyltransferase 2)
- bbc3 (BCL2 binding component 3)
- mul2 (mitochondrial E3 ubiquitin protein ligase 2)
- casp10 (caspase 10, apoptosis-related cysteine peptidase)
- baxb (BCL2 associated X, apoptosis regulator b)
- si:dkey-103e21
- casp8 (caspase 8, apoptosis-related cysteine peptidase)
- pycard (PYD and CARD domain containing)
- coa8 (cytochrome c oxidase assembly factor 8)
- bcl2l16 (BCL2 like 16)
- hip1 (huntingtin interacting protein 1)
- caspbl (caspase b, like)
- baxa (BCL2 associated X, apoptosis regulator a)
- tp53 (tumor protein p53)
- casp23 (caspase 23, apoptosis-related cysteine peptidase)
- casp20 (caspase 20, apoptosis-related cysteine peptidase)
- cradd (CARD and death domain containing adaptor protein)
